Organism: Homo sapiens
Source: Probes & Drugs

Targets (4):
- TGM2 (transglutaminase 2): covalent; biochemical pActivity 5.89
- TGM3 (transglutaminase 3): covalent
- TGM1 (transglutaminase 1): biochemical pActivity 4.35
- F13A1 (coagulation factor XIII A chain): covalent; biochemical pActivity 5.96

Compound: PD139622
